# MESP2 (mesoderm posterior bHLH transcription factor 2)

Organism: Homo sapiens
Source: ChEA3 tissue library, upper GI
Content: genes co-expressed with the factor in samples of this tissue

Co-expressed genes (300):
CTC-260E6.9, GINS3, NGF, LCE2B, OR7E154P, CCNB2P1, CAV3, RP11-196I18.3, RSL24D1P8, SALL4P5, RP11-142L4.3, COP1P1, MYO5BP3, RPL23AP91, KCTD9P5, RPL12P24, RP11-351E7.2, KLF3P1, RP11-463J7.3, HERC2P3, RP11-641C17.2, P2RX2, RP11-582E3.4, RP11-182N22.7, SLC12A5,
CNTN2, HMGA1P3, PNLIPRP1, RP4-583P15.15, RP11-777F6.3, CTD-2369P2.10, ZCWPW2, DEFB124, CERKL, TYW1B, WI2-89927D4.1, RPS24P13, SOX1, NAP1L1P3, EMBP1, CEP57L1P1, RP11-632K20.7, RP11-678D18.1, RBP7, ASPA, RP11-93H12.3, CD19, ZNF784, OR6C4, CTD-2315A10.2,
ADAM22, RPL21P109, AC245015.1, RP11-451O13.1, PLEKHA8P1, TPTE2P3, CTC-448F2.3, OPN5, CEACAMP3, OR4K11P, CD200R1L, RP11-296O14.1, SLC35G6, RP13-75G22.1, NAA11, RP11-440K22.1, HRH1, RP11-432F4.2, GAPDHP39, SLC22A10, XK, RPSAP53, RBBP8, MTCO1P53, RPL3L,
RP11-249L12.1, RP11-777B9.4, CNPY1, ZNF385B, TEKT5, BIN3, RPL17P19, PPP1R42, HS6ST2, SPDYE1, CTC-260E6.2, RP11-134F2.7, AP1B1P1, LIX1L, SHC1P2, AC013267.1, AC108039.1, SLC38A5, OR8S1, RP11-570P14.1, AC092638.2, KRT26, AC105399.2, RP11-686D22.3, PCDHGA5,
RP11-333E13.4, FDX1P1, RP11-130L8.3, OR5T3, RP11-1109M24.13, CWC27, RP3-476K8.4, IFT22, ALKBH6, RPS7P5, RP11-83J16.1, OR2AL1P, OR10R1P, RP3-425C14.6, RP11-560B16.5, WDR7, SALL3, ZNF398, OLIG2, SAXO2, MED15P9, C9orf72, RP11-446E24.4, UBQLN4, CLBA1,
NPM1P36, GALK1, HAGH, RSPH10B2, RP11-959F10.5, ROM1, LAMP5, OTX1, SOX10, RPL23AP8, PCDHA6, TRPM8, RNF113A, AC007560.1, LRRK2, CYP17A1, RP13-140E4.1, PABPN1, STXBP6, ZSCAN23, RP3-432I18.1, RPL26P31, VAMP4, RP3-477M7.5, RP11-62E14.2,
SBDSP1, SEPTIN7P2, RP11-160H12.3, RER1, NIFKP1, PVRIG, KB-1396H2.2, OR7E129P, UNGP1, AP000857.2, SMYD4, BCAN, RNF168, RP11-7F18.1, RP11-432M8.18, ADM5, ANKRD49, SETP17, GPX1, SEC63P1, RCN2, OSGIN2, RP11-553N16.1, CLRN1, RP1-191J18.65,
IL3, NEFH, CRIPTO, HOMER3, SSX13P, CD83, GALNT9, HEY1, ECH1, SRP72P2, FAM217B, SLC25A12, ZNF195, COA1, CYP4F62P, GJD4, PRR18, NAT2, SMIM19, RP11-7G12.1, TRIQK, RPSAP43, GRIK3, KMO, SNCA,
SEPTIN7P7, DNAJB9, MTAPP1, RP11-318C24.1, RP11-435F13.2, CYP4F12, NFE2, AC013404.1, RPL30P15, KCNIP2, CAVIN4, RP11-313M3.1, CT45A7, SHC4, DDX18P1, RPS2P1, SLC2A13, OR7E121P, TMEM253, GEMIN5, S100B, SOWAHC, ZNF865, ABHD14A-ACY1, VSTM4,
KRT8P36, HAUS3, PLAC9, EEF1AKMT1, RP11-734E19.1, TAL1, CNIH1, RP11-104G3.7, HBD, ADCY10P1, LAMC3, B9D2, GSTO2, C2orf66, RP11-96L14.7, BHLHE22, C11orf97, RPS27A, AIMP1, SMYD2, RNF125, FUNDC1, PLP1, FOXP2, PRPF38B,
ADIPOQ, CALHM1, GREP1, BNIP3L, VEGFC, STXBP3, SPIRE1, OFCC1, RP1-223H12.5, CCDC177, ATP1B4, KYAT3, CTD-2666L21.1, ANKS1A, ALG10B, SCGB2A1, FKBP15, CCN1, WDR35, ANAPC4, ROPN1, PSMG1, NHSL1, ZNG1B, RPL7P11,
GOLGA6A, RPL21P10, NAP1L6P, NIPSNAP3B, MAP3K7, FOXE1, HNRNPCP6, ANKRD65, GLB1L2, NTSR1, FAM86B3P, SRP19, SHISA2, RFESD, RGS10, KCNC1, RWDD4P2, NTRK1, TERB2, RGS13, BCORP1, NEXN, RP11-109P14.8, GUK1, RPL9P3
